# Neu-Laxova syndrome 2

Organism: Danio rerio
Source: Alliance of Genome Resources disease annotations
Evidence codes: IEA electronic annotation

A serine deficiency that is characterized by multiple fatal malformations including ichthyosis, microcephaly, central nervous system abnormalities, limb deformities, intrauterine growth restriction, proptosis, anasarca, and micrognathia, and has material basis in autosomal recessive inheritance of mutation in the PSAT1 gene on chromosome 9q21.1, causing issues producing the amino acid serine.

Associated genes (1):
- psat1 (phosphoserine aminotransferase 1): implicated via orthology, IEA based on PSAT1 (Hsa), SER1 (Sce)

Identifier: DOID:0080075
Parent terms: is a serine deficiency; is a Multiple Abnormalities
